Organism: Homo sapiens
Source: RegNetwork

Targets (39):
BRCA1, BRF1, BRF2, CCNA1, CCNA2, CCND1, CCND2, CCND3, CCNE1, CDK2, CDK4, CDK6, CREG1, DGKZ, DNMT3B, E2F4, E2F5, HBP1, HDAC1, ID2, KMT5C, MCM7, MNDA, MYC, PHB1,
RAD51, RAF1, RBBP8, RBBP9, RINT1, SMAD2, SMAD3, SMAD4, SNW1, SUV39H1, TAF1, TFDP1, TFDP2, UBTF

Regulator: RBL2 (RB transcriptional corepressor like 2)
